hexokinase activity (GO:0004396)
Mus musculus, miEAA, GO Annotations indirect mature

microRNAs (9):
- mmu-miR-466i-3p
- mmu-miR-1969
- mmu-miR-384-3p
- mmu-miR-466f-3p
- mmu-miR-181b-5p
- mmu-miR-329-3p
- mmu-miR-362-3p
- mmu-miR-466o-3p
- mmu-miR-466m-3p
